Organism: Homo sapiens
Source: ChEA3 tissue library, circulatory
Content: genes co-expressed with the factor in samples of this tissue

Co-expressed genes (300):
ADAMTSL4, PID1, PLEKHA2, BCL6, KREMEN1, SLCO3A1, CCDC8, MR1, TCTN1, CEBPB, PRCD, PXK, PIM1, VSIR, GLIS3, BMPR1A, IL1R1, TCF21, DENND2B, DENND2A, VSTM4, MXI1, C1QTNF1, SERPINF1, HIVEP2,
DTWD1, GSTM2, ZNF558, CUX1, OSMR, PTN, LHFPL6, PTK2B, RBPMS, AKT2, ADH1C, PKDCC, GSE1, GATA4, ADGRD1, IRS1, LAMA2, MACROH2A2, GLT8D2, C1R, C3, ZNF655, BEND6, CDC14B, TEAD3,
AZI2, GNG2, CCDC91, ADAMTS1, UST, NFIL3, GYG2, CYBRD1, GAS1, SERPING1, TUBE1, NDRG1, MBP, SNAI2, SPIDR, RNASE4, DCN, TPD52L1, ABAT, LGALS3BP, ZHX3, UGP2, MSC, LGR4, MXRA8,
COL4A4, TEAD1, PPIEL, BEST1, GATA6, PCOLCE, TPTEP1, DOCK11, TENT5A, KCNJ8, MMP23B, JDP2, USP32P2, ZCCHC24, MEIS3, MFF, KLF9, CREG1, PRKG1, EHBP1, COL3A1, WDFY2, PDGFRA, AP3S2, LPAR1,
SIK3, DTX4, FBLN1, RAB31, C1RL, NT5C2, THNSL2, PDK1, YAP1, HSPA12A, COL1A2, ABCA8, PCBP3, SDC2, ARNT2, CLMP, CNST, RSPH3, NR3C1, PTGDS, ASAH1, PRRX2, FZD7, C1S, RHOQ,
COL1A1, TRAF3IP2, KCTD18, TNFRSF19, VASN, C18orf32, B4GALT4, GRAMD2B, RNASEL, EDNRA, VLDLR, ADH1A, DACT3, PODNL1, MAPDA, HDHD2, PPP3CB, MRAS, MDFIC, CYTH3, ARHGEF25, RP11-736N17.9, BAG2, KIRREL3, ARNT,
MAP9, ADAMTS5, CLIP4, ADAMTSL2, SPEG, MTURN, LNPK, FIBIN, FAM231D, MGAT3, BICC1, CFH, MALT1, ANGPTL1, TMEM167B, DOK6, FOXO3, ECHDC2, EBF3, SIK2, DIPK1A, PODN, COL4A3, MAPK10, PTGIS,
HDDC2, COL6A2, ALPK2, FBXO25, TIAM1, NFE2L2, SLC13A3, UMAD1, PPFIA4, TSHZ3, IL1RAP, BOC, ALDH3B1, CMAHP, COL16A1, ITM2B, IRAK3, SLC51B, TMEM190, AVPI1, OLFML3, NFKBIZ, SLC2A5, ELOVL3, LMO4,
HERPUD1, VGLL3, SLC39A14, SOD2, AOPEP, ADAMTSL5, RNF112, ATP6V1B1, TNS1, CYB5A, GAREM1, TYMP, TRPA1, DNAJC27, AKR1C1, STAMBPL1, PDE5A, CHI3L2, EPB41L2, SLC2A13, ITM2C, RIPOR3, PCSK7, MRGPRF, PALM2AKAP2,
SLC25A36, PRRX1, MYH13, C4A, RAP2CP1, UGCG, ECM1, GLYATL2, SVEP1, TSKS, FAS, USP54, FAM8A1, PF4V1, KDM4C, ZNF470, EPS8, CYGB, LOXL1, VDR, SNX33, RASL12, TSEN15, IGFBP5, NKD2,
ADAMTS2, ARHGEF40, ANKRD13A, A4GALT, KCNJ9, SEMA3B, TRIM4, PROS1, SERPINA3, PLAGL1, KCNT2, DYNC2I1, FAM47E-STBD1, EEIG2, DENND1B, ASTN1, PLEKHA4, ASS1, CFB, UBXN2B, ATP8B4, FGGY, GPR135, BNIP3L, NIBAN1,
LARP6, RABGEF1, EDNRB, PC, MFAP4, MAN1A1, STK3, RAB20, DEPTOR, CBLB, STXBP6, RMDN1, LMO7, MAML2, RP11-437B10.1, CRYBB2P1, TLCD2, FGF11, ACOX2, RPS20P22, FBLN5, GGT7, PBX1, BCLAF3, ZNF334

Transcription factor: CEBPD (CCAAT enhancer binding protein delta)
